# Sweet syndrome

Organism: Homo sapiens
Source: Rat Genome Database disease ontology annotations
Evidence codes: IAGP association of genotype and phenotype; IEP expression pattern

A skin disease that is characterized by sudden onset of well defined tender plaques or nodules accompanied by fever, arthralgias, ocular inflammation, headaches and, rarely, oral or genital lesions.

Genes annotated directly (5):
- DOCK11 (dedicator of cytokinesis 11): IAGP from ClinVar
- LOC126862264: IAGP from ClinVar PMID:10024914
- MEFV (MEFV innate immunity regulator, pyrin): IAGP from ClinVar; IAGP from OMIM; IAGP from ClinVar PMID:10090880; 18 more
- MMP2 (matrix metallopeptidase 2): IEP PMID:21658319
- MMP9 (matrix metallopeptidase 9): IEP PMID:21658319

Identifier: DOID:0080746
Synonyms: acute febrile neutrophilic dermatosis; AFND; Gomm-Button disease; PAAND; pyrin-associated autoinflammatory disease; SS
Parent terms: is a allergic disease; is a syndrome; is a Erythema
